GO term: endoplasmic reticulum mannose trimming
Species: Gallus gallus
Database: Gene Ontology annotations
Description: Any protein alpha-1,2-demannosylation that takes place in the endoplasmic reticulum quality control compartment (ERQC).
Identifier: GO:1904380
Synonyms: ER mannose trimming; ER protein alpha-1,2-demannosylation; protein alpha-1,2-demannosylation in endoplasmic reticulum; protein alpha-1,2-demannosylation in endoplasmic reticulum quality control compartment; protein alpha-1,2-demannosylation in ER; protein alpha-1,2-demannosylation in ER quality control compartment
Parent terms: is a protein alpha-1,2-demannosylation
Aspect: biological process
Evidence codes: IEA electronic annotation; IMP mutant phenotype

Genes annotated directly (4):
- EDEM1 (ER degradation enhancing alpha-mannosidase like protein 1): involved in, IEA
- EDEM2 (ER degradation enhancing alpha-mannosidase like protein 2): involved in, IMP (part of ERAD pathway) PMID:25092655; IEA
- EDEM3 (ER degradation enhancing alpha-mannosidase like protein 3): involved in, IEA
- MAN1B1 (mannosidase alpha class 1B member 1): involved in, IMP (part of ERAD pathway) PMID:25092655; IEA
